KATNBL1 (Homo sapiens): relations recorded in MSigDB transcription factor motif sets

KATNBL1 has its expression controlled by FOXO4; LEF1.